Compound: NS 1619
Species: Homo sapiens
Database: DSigDB
Evidence: PubChem bioassay activity

Targets (11):
- ADAM10 (ADAM metallopeptidase domain 10)
- CYP1A2 (cytochrome P450 family 1 subfamily A member 2)
- CYP2C19 (cytochrome P450 family 2 subfamily C member 19): Potency 0.1259 uM
- CYP2C9 (cytochrome P450 family 2 subfamily C member 9): Potency 0.7943 uM
- HCRTR1 (hypocretin receptor 1)
- HSP90AA1 (heat shock protein 90 alpha family class A member 1)
- KEAP1 (kelch like ECH associated protein 1)
- MC4R (melanocortin 4 receptor)
- NFE2L2 (NFE2 like bZIP transcription factor 2)
- OPRM1 (opioid receptor mu 1)
- PAFAH2 (platelet activating factor acetylhydrolase 2)
